Organism: Macaca mulatta
Source: Gene Ontology annotations
Aspect: cellular component
Evidence codes: IBA biological aspect of ancestor; IEA electronic annotation

Genes annotated directly (4):
- TSLIG2: part of, IEA; IBA
- DDX1 (DEAD-box helicase 1): part of, IEA
- TSLIG3A: part of, IBA
- TSLIG3C: part of, IBA

Genes annotated directly: part of, IBA; IEA (4):
RTCB, RTRAF, TSLIG1, TSLIG3B

GO term: tRNA-splicing ligase complex
A protein complex that catalyzes the ligation of cleaved pre-tRNAs by directly joining spliced tRNA halves to mature-sized tRNAs by incorporating the precursor-derived splice junction phosphate into the mature tRNA as a canonical 3',5'-phosphodiester.
Identifier: GO:0072669
Synonyms: tRNA splicing ligase complex
Parent terms: is a intracellular protein-containing complex; is a catalytic complex
